First degree AV block
Homo sapiens, Enrichr library PheWeb 2019

Set type: genes mapped to variants associated with a trait
Resource: http://pheweb.sph.umich.edu/

Genes (30):
- ATOH8 (atonal bHLH transcription factor 8)
- ATP2B2 (ATPase plasma membrane Ca2+ transporting 2)
- CATSPERE (catsper channel auxiliary subunit epsilon)
- CFAP300 (cilia and flagella associated protein 300)
- CHLSN (cholesin)
- CHST9 (carbohydrate sulfotransferase 9)
- CNGB1 (cyclic nucleotide gated channel subunit beta 1)
- DDX18 (DEAD-box helicase 18)
- DENND1A (DENN domain containing 1A)
- DENND5A (DENN domain containing 5A)
- DISP3 (dispatched RND transporter family member 3)
- GALNT16 (polypeptide N-acetylgalactosaminyltransferase 16)
- HMGCLL1 (3-hydroxy-3-methylglutaryl-CoA lyase like 1)
- HSF2 (heat shock transcription factor 2)
- LMCD1 (LIM and cysteine rich domains 1)
- LYPLAL1 (lysophospholipase like 1)
- MAD1L1 (mitotic arrest deficient 1 like 1)
- MRPL39 (mitochondrial ribosomal protein L39)
- NCAM2 (neural cell adhesion molecule 2)
- NUF2 (NUF2 component of NDC80 kinetochore complex)
- OPRM1 (opioid receptor mu 1)
- PCDH19 (protocadherin 19)
- RREB1 (ras responsive element binding protein 1)
- SNX19 (sorting nexin 19)
- STAT4 (signal transducer and activator of transcription 4)
- TAS2R1 (taste 2 receptor member 1)
- TBX22 (T-box transcription factor 22)
- TCF4 (transcription factor 4)
- TNIK (TRAF2 and NCK interacting kinase)
- TNMD (tenomodulin)
